Set: Cystinuria
Species: Homo sapiens
Database: Enrichr library Rare Diseases AutoRIF ARCHS4 Predictions
Set type: genes associated with a disease
Resource: https://amp.pharm.mssm.edu/geneshot/

Genes (200):
LGALS4, GNA11, FBP1, MGAM, AQP2, ASL, GLYCTK, PTPRH, AADAC, EGF, EIF4G1, CCL25, PRR15L, CDHR5, UNC5CL, DEFA5, OTC, MST1L, KCNK5, CYP2C9, MTARC2, SLC23A1, HKDC1, ADAMDEC1, SEPHS2,
CUBN, CYP4A11, SLC39A5, MGAT4B, EPCAM, CYS1, SLC5A12, ABCG8, PLS1, CLCA1, BTNL3, ZG16, GBA3, KNG1, CREB3L3, AGPAT2, CES2, SHMT1, ESRRA, CDHR2, PHGR1, MEP1B, CDX1, MISP, NAT8,
SLC5A9, UGT2B7, CHP2, ACADVL, TMEM253, DEFA6, SLC34A1, AKR7A3, G6PC1, ACADS, CLDN15, ALDH4A1, PLCB3, ALPI, MYO1A, GPA33, MALRD1, EPS8L3, HNF4G, PLB1, SLC2A2, MALL, DGAT1, SELENOP, BTNL8,
CYP4F12, MUC3A, TUBAL3, NAT2, FABP2, CLCNKA, CYP2C18, SLC12A1, REEP6, CCL15-CCL14, ASS1, KCNJ1, KRT20, CMBL, SLC39A14, MLEC, ADGRG7, NR1H4, NHERF4, SLC13A1, VIL1, SLC5A1, KHK, TMEM37, ACE,
ACSL5, C11orf86, DPYS, UMOD, HSD11B2, ABCG2, TMBIM1, DHRS11, SLC46A3, SUCLG2, APOC3, ST14, TMIGD1, MTTP, RBP2, AOC1, GPT, PRAP1, ACY1, CNDP2, PCK1, APOA4, C1orf115, TSPAN8, SURF4,
GSTA1, SDCBP2, CYP2J2, GUCA2B, TM4SF20, SLC7A9, SLC10A2, ALDOB, PEPD, C17orf78, SLC22A12, TST, SI, ZDHHC5, TMEM82, CERS2, PCK2, ARHGEF16, SEC16B, NAALADL1, SLC28A1, ITLN2, RP11-400G3.5, CDH16, FABP6,
UGT2A3, ACE2, BAIAP2L2, LONP1, CLUH, MOGAT2, GUCY2C, APOBEC1, NFE2L1, SULT1A2, SLC27A2, ATP1A1, KIAA2013, SLC17A4, CPO, GATM, AMN, GUCA2A, CLDN7, OGDH, SLC13A2, CYP4F2, MUC17, CDX2, CDH17,
ENTPD8, SLC51B, BHMT, MAOA, ERICH4, PBLD, NR1I2, SLC27A4, ENTPD5, USH1C, XPNPEP2, HAO2, ADH1C, SLC6A19, MEP1A, HHLA2, ENPEP, DPEP1, SLC9A3, ISX, SLC15A1, CLRN3, ANPEP, AGXT2, GLYAT
